Organism: Homo sapiens
Source: Orphanet rare diseases and associated genes

Associated genes (2):
- MACF1 (microtubule actin crosslinking factor 1): disease-causing germline mutation(s), PMID:30471716 PMID:24507697 PMID:24932993
- CEP85L (centrosomal protein 85L): disease-causing germline mutation(s), PMID:32097630

Disease: Posterior-predominant lissencephaly-broad flat pons and medulla-midline crossing defects syndrome
A rare genetic syndrome with a central nervous system malformation as a major feature, characterized by cortical malformations including posterior predominant lissencephaly and diffuse pachygyria, as well as midline crossing defects, thin corpus callosum, dysplastic hippocampi, narrowing of the brainstem with small pons and midbrain, widening of the medulla, and small cerebellum. Clinically, patients present global developmental delay, severe intellectual disability with poor or absent speech, axial hypotonia, and early-onset seizures, among others.
Identifier: ORPHA:572013
Parent terms: is a Syndrome with a brainstem malformation as a major feature; is a Classic lissencephaly; is a Genetic syndrome with a brainstem malformation as a major feature
